Primordial Germ cell:Germ
Homo sapiens, Enrichr library CellMarker Augmented 2021

Set type: marker genes of a cell type
Resource: http://biocc.hrbmu.edu.cn/CellMarker/

Genes (92):
- ABCC12 (ATP binding cassette subfamily C member 12)
- ADAD1 (adenosine deaminase domain containing 1)
- ADAM7 (ADAM metallopeptidase domain 7)
- AMER2 (APC membrane recruitment protein 2)
- ATP2B3 (ATPase plasma membrane Ca2+ transporting 3)
- CA10 (carbonic anhydrase 10 (inactive))
- CACNA1E (calcium voltage-gated channel subunit alpha1 E)
- CELF4 (CUGBP Elav-like family member 4)
- CFAP47 (cilia and flagella associated protein 47)
- CNTN5 (contactin 5)
- CNTNAP4 (contactin associated protein family member 4)
- CRB1 (crumbs cell polarity complex component 1)
- CTNNA2 (catenin alpha 2)
- DDX4 (DEAD-box helicase 4)
- DGKB (diacylglycerol kinase beta)
- DLGAP1 (DLG associated protein 1)
- DLGAP2 (DLG associated protein 2)
- DNAH12 (dynein axonemal heavy chain 12)
- DNAH7 (dynein axonemal heavy chain 7)
- DNAH9 (dynein axonemal heavy chain 9)
- ERC2 (ELKS/RAB6-interacting/CAST family member 2)
- ERICH3 (glutamate rich 3)
- FRMPD2 (FERM and PDZ domain containing 2)
- GABRA1 (gamma-aminobutyric acid type A receptor subunit alpha1)
- GABRB1 (gamma-aminobutyric acid type A receptor subunit beta1)
- GABRB2 (gamma-aminobutyric acid type A receptor subunit beta2)
- GABRG1 (gamma-aminobutyric acid type A receptor subunit gamma1)
- GABRG2 (gamma-aminobutyric acid type A receptor subunit gamma2)
- GAD2 (glutamate decarboxylase 2)
- GALNTL5 (polypeptide N-acetylgalactosaminyltransferase like 5)
- GRIA2 (glutamate ionotropic receptor AMPA type subunit 2)
- GRIN2A (glutamate ionotropic receptor NMDA type subunit 2A)
- GRIN2B (glutamate ionotropic receptor NMDA type subunit 2B)
- GRM1 (glutamate metabotropic receptor 1)
- GRM3 (glutamate metabotropic receptor 3)
- GRM5 (glutamate metabotropic receptor 5)
- GRM7 (glutamate metabotropic receptor 7)
- HMGB4 (high mobility group box 4)
- HTR5A (5-hydroxytryptamine receptor 5A)
- HYDIN (HYDIN axonemal central pair apparatus protein)
- IQCJ (IQ motif containing J)
- KCNC2 (potassium voltage-gated channel subfamily C member 2)
- KCTD16 (potassium channel tetramerization domain containing 16)
- KIF2B (kinesin family member 2B)
- KIF3A (kinesin family member 3A)
- KNCN (kinocilin)
- LGI1 (leucine rich glioma inactivated 1)
- LRRC72 (leucine rich repeat containing 72)
- MGAT4D (MGAT4 family member D)
- MMD2 (monocyte to macrophage differentiation associated 2)
- MOBP (myelin associated oligodendrocyte basic protein)
- NCAN (neurocan)
- NELL1 (neural EGFL like 1)
- NEUROD6 (neuronal differentiation 6)
- NOL4 (nucleolar protein 4)
- NRXN1 (neurexin 1)
- NXPH1 (neurexophilin 1)
- ODF1 (outer dense fiber of sperm tails 1)
- OPALIN (oligodendrocytic myelin paranodal and inner loop protein)
- OPN5 (opsin 5)
- OR14I1 (olfactory receptor family 14 subfamily I member 1)
- PAK5 (p21 (RAC1) activated kinase 5)
- PCDH15 (protocadherin related 15)
- PEX5L (peroxisomal biogenesis factor 5 like)
- PPP3R2 (protein phosphatase 3 regulatory subunit B, beta)
- PTPRT (protein tyrosine phosphatase receptor type T)
- RALYL (RALY RNA binding protein like)
- RFX4 (regulatory factor X4)
- SGO1P1 (shugoshin 1 pseudogene 1)
- SLC17A6 (solute carrier family 17 member 6)
- SLC22A24 (solute carrier family 22 member 24)
- SLC25A31 (solute carrier family 25 member 31)
- SLC6A5 (solute carrier family 6 member 5)
- SLC9C2 (solute carrier family 9 member C2 (putative))
- SPATA31D3 (SPATA31 subfamily D member 3)
- SPATA31D5P (SPATA31 subfamily D member 5, pseudogene)
- SPZ1 (spermatogenic leucine zipper 1)
- TBR1 (T-box brain transcription factor 1)
- TEX26 (testis expressed 26)
- TMCO5A (transmembrane and coiled-coil domains 5A)
- TMEM232 (transmembrane protein 232)
- TNR (tenascin R)
- TOPAZ1 (testis and ovary specific TOPAZ 1)
- TPD52L3 (TPD52 like 3)
- TRIM51FP (tripartite motif-containing 51F, pseudogene)
- UNC79 (unc-79 subunit of NALCN channel complex)
- VWA3A (von Willebrand factor A domain containing 3A)
- VWC2L (von Willebrand factor C domain containing 2 like)
- WDR87 (WD repeat domain 87)
- ZBBX (zinc finger B-box domain containing)
- ZNF804B (zinc finger protein 804B)
- ZPBP (zona pellucida binding protein)
